Organism: Homo sapiens
Source: miEAA, miRBase Seed family mature

microRNAs (1):
- hsa-miR-3605-5p

microRNA set: GAGGAUG
